Transcription factor: Myog (myogenin)
Species: Mus musculus
Database: TransmiR v3, ChIP-seq

Level 1: binding at a predicted promoter (148):
- mmu-mir-7065
- mmu-mir-3082
- mmu-mir-5615-2
- mmu-mir-12185
- mmu-mir-1928
- mmu-mir-709
- mmu-mir-7226
- mmu-mir-7055
- mmu-mir-7044
- mmu-mir-7650
- mmu-mir-5129
- mmu-mir-8120
- mmu-mir-1962
- mmu-mir-3058
- mmu-mir-7215
- mmu-mir-128-1
- mmu-mir-546
- mmu-mir-7041
- mmu-mir-3083b
- mmu-mir-1945
- mmu-mir-137
- mmu-mir-5620
- mmu-mir-3075
- mmu-mir-143
- mmu-mir-3108
- mmu-mir-7220
- mmu-mir-145a
- mmu-mir-7004
- mmu-mir-6910
- mmu-mir-7000
- mmu-mir-30a
- mmu-mir-1291
- mmu-mir-7688
- mmu-mir-12201
- mmu-mir-6982
- mmu-mir-8111
- mmu-mir-8095
- mmu-mir-6340
- mmu-mir-6899
- mmu-mir-6954
- mmu-mir-7001
- mmu-mir-6911
- mmu-mir-1943
- mmu-mir-7653
- mmu-mir-7685
- mmu-mir-101b
- mmu-mir-6967-1
- mmu-let-7c-2
- mmu-mir-7681
- mmu-mir-338
- mmu-mir-760
- mmu-mir-7023
- mmu-mir-1191a
- mmu-let-7a-2
- mmu-mir-5104b
- mmu-mir-499
- mmu-mir-7045
- mmu-mir-101c
- mmu-mir-486a
- mmu-mir-12203
- mmu-mir-8119
- mmu-mir-125b-1
- mmu-mir-12181
- mmu-mir-22
- mmu-mir-687
- mmu-mir-23a
- mmu-mir-3067
- mmu-mir-6919
- mmu-mir-6236
- mmu-mir-3074-2
- mmu-mir-3089
- mmu-mir-8100
- mmu-mir-7671
- mmu-mir-203
- mmu-mir-5709
- mmu-mir-692-1
- mmu-mir-1892
- mmu-mir-27a
- mmu-mir-30e
- mmu-mir-1942
- mmu-mir-6367
- mmu-mir-298
- mmu-mir-6345
- mmu-mir-8115
- mmu-mir-7656
- mmu-mir-6988
- mmu-mir-5623
- mmu-let-7b
- mmu-mir-345
- mmu-mir-1893
- mmu-mir-1930
- mmu-mir-10a
- mmu-mir-5616
- mmu-mir-8108
- mmu-mir-7022
- mmu-mir-1934
- mmu-mir-339
- mmu-mir-688
- mmu-mir-135b
- mmu-mir-100
- mmu-mir-30c-1
- mmu-mir-12191
- mmu-mir-7240
- mmu-mir-208b
- mmu-mir-12196
- mmu-mir-7689
- mmu-mir-6917
- mmu-mir-12180
- mmu-mir-7663
- mmu-mir-7037
- mmu-mir-3100
- mmu-mir-296
- mmu-mir-5126
- mmu-mir-12197
- mmu-mir-6987
- mmu-mir-5099
- mmu-mir-12187
- mmu-mir-6902
- mmu-mir-6391
- mmu-mir-12206
- mmu-mir-8116
- mmu-mir-185
- mmu-mir-6977
- mmu-mir-26a-2
- mmu-mir-12194
- mmu-mir-5046
- mmu-mir-7040
- mmu-mir-1231
- mmu-mir-1894
- mmu-mir-3065
- mmu-mir-7080
- mmu-mir-1901
- mmu-mir-1970c
- mmu-mir-7211
- mmu-mir-762
- mmu-mir-1953
- mmu-mir-24-2
- mmu-mir-7093
- mmu-mir-10b
- mmu-mir-6923
- mmu-mir-128-2
- mmu-mir-6347
- mmu-mir-1941
- mmu-mir-1963
- mmu-mir-6996
- mmu-mir-1961
- mmu-mir-7005
- mmu-mir-5100

Level 2: binding at a promoter supported by high-throughput data (122):
- mmu-mir-103-2
- mmu-mir-1190
- mmu-mir-1192
- mmu-mir-1249
- mmu-mir-1306
- mmu-mir-133a-2
- mmu-mir-133b
- mmu-mir-138-2
- mmu-mir-140
- mmu-mir-148b
- mmu-mir-151
- mmu-mir-1843a
- mmu-mir-1843b
- mmu-mir-1902
- mmu-mir-1907
- mmu-mir-191
- mmu-mir-1929
- mmu-mir-1933
- mmu-mir-1947
- mmu-mir-1966
- mmu-mir-1967
- mmu-mir-1981
- mmu-mir-1a-1
- mmu-mir-206
- mmu-mir-210
- mmu-mir-2861
- mmu-mir-3073a
- mmu-mir-3084-1
- mmu-mir-3095
- mmu-mir-31
- mmu-mir-3112
- mmu-mir-322
- mmu-mir-33
- mmu-mir-3473g
- mmu-mir-351
- mmu-mir-3569
- mmu-mir-3618
- mmu-mir-3960
- mmu-mir-425
- mmu-mir-450a-1
- mmu-mir-450a-2
- mmu-mir-450b
- mmu-mir-491
- mmu-mir-503
- mmu-mir-5106
- mmu-mir-5122
- mmu-mir-5123
- mmu-mir-5131
- mmu-mir-542
- mmu-mir-5618
- mmu-mir-5619
- mmu-mir-5624
- mmu-mir-6371
- mmu-mir-6374
- mmu-mir-6394
- mmu-mir-6398
- mmu-mir-6403
- mmu-mir-6407
- mmu-mir-6418
- mmu-mir-6896
- mmu-mir-6897
- mmu-mir-6898
- mmu-mir-6905
- mmu-mir-6907
- mmu-mir-691
- mmu-mir-6916
- mmu-mir-6920
- mmu-mir-6921
- mmu-mir-6922
- mmu-mir-6929
- mmu-mir-6930
- mmu-mir-6933
- mmu-mir-6937
- mmu-mir-6951
- mmu-mir-6952
- mmu-mir-6953
- mmu-mir-6958
- mmu-mir-6967-2
- mmu-mir-697
- mmu-mir-6984
- mmu-mir-6990
- mmu-mir-6994
- mmu-mir-6997
- mmu-mir-6998
- mmu-mir-6999
- mmu-mir-700
- mmu-mir-7009
- mmu-mir-7015
- mmu-mir-7019
- mmu-mir-7020
- mmu-mir-7021
- mmu-mir-7026
- mmu-mir-7036b
- mmu-mir-704
- mmu-mir-7051
- mmu-mir-7061
- mmu-mir-7076
- mmu-mir-7077
- mmu-mir-7078
- mmu-mir-708
- mmu-mir-7090
- mmu-mir-7115
- mmu-mir-7212
- mmu-mir-7213
- mmu-mir-7219
- mmu-mir-7225
- mmu-mir-7238
- mmu-mir-7647
- mmu-mir-7648
- mmu-mir-7654
- mmu-mir-7662
- mmu-mir-7665
- mmu-mir-7667
- mmu-mir-7687
- mmu-mir-8092
- mmu-mir-8093
- mmu-mir-8097
- mmu-mir-8102
- mmu-mir-8106
- mmu-mir-8107
- mmu-mir-8114
- mmu-mir-877
